Organism: Rattus norvegicus
Source: miEAA, miRTarBase mature

microRNAs (1):
- rno-miR-138-5p

microRNA set: Lypla1
